Phenotype: Bilateral renal agenesis
Species: Homo sapiens
Database: Human Phenotype Ontology gene annotations
Description: A bilateral form of agenesis of the kidney.
Identifier: HP:0010958
Parent terms: is a Renal agenesis

Genes with this phenotype in their diseases (10):
- FGF20 (fibroblast growth factor 20): renal hypodysplasia/aplasia 2 (OMIM:615721, 4/4)
- FREM2 (FRAS1 related extracellular matrix 2): Fraser syndrome 2 (OMIM:617666, 2/4)
- GFRA1 (GDNF family receptor alpha 1): renal hypodysplasia/aplasia 4 (OMIM:619887, 2/2)
- GLI3 (GLI family zinc finger 3): Pallister-Hall syndrome (ORPHA:672, very rare)
- GRIP1 (glutamate receptor interacting protein 1): Fraser syndrome 3 (OMIM:617667, 2/3)
- HS2ST1 (heparan sulfate 2-O-sulfotransferase 1): neurofacioskeletal syndrome with or without renal agenesis (OMIM:619194, 1/4)
- ITGA8 (integrin subunit alpha 8): renal hypodysplasia/aplasia 1 (OMIM:191830, 4/4)
- KIF14 (kinesin family member 14): lethal fetal cerebrorenogenitourinary agenesis/hypoplasia syndrome (OMIM:616258, 1/2); microcephaly 20, primary, autosomal recessive (OMIM:617914, 1/9)
- NADSYN1 (NAD synthetase 1): vertebral, cardiac, renal, and limb defects syndrome 3 (OMIM:618845, 1/5)
- ROBO1 (roundabout guidance receptor 1): neurooculorenal syndrome (OMIM:620305, 4/11)
